microRNA set: positive regulation of follicle-stimulating hormone secretion (GO:0046881)
Species: Mus musculus
Database: miEAA, GO Annotations indirect mature

microRNAs (24):
- mmu-miR-122-5p
- mmu-miR-133b-3p
- mmu-miR-146b-5p
- mmu-miR-15a-5p
- mmu-miR-181a-5p
- mmu-miR-19b-3p
- mmu-miR-1b-5p
- mmu-miR-23b-3p
- mmu-miR-24-3p
- mmu-miR-26a-5p
- mmu-miR-27b-3p
- mmu-miR-29b-3p
- mmu-miR-301b-3p
- mmu-miR-324-3p
- mmu-miR-465a-3p
- mmu-miR-465b-3p
- mmu-miR-465c-3p
- mmu-miR-466b-3p
- mmu-miR-466c-3p
- mmu-miR-466m-3p
- mmu-miR-466o-3p
- mmu-miR-466p-3p
- mmu-miR-503-5p
- mmu-miR-5098
